hereditary spastic paraplegia 80
Drosophila melanogaster, Alliance of Genome Resources disease annotations

A hereditary spastic paraplegia characterized by juvenile-onset of progressive spasticity and hyperreflexia affecting mainly the lower limbs that has material basis in heterozygous mutation in the UBAP1 gene on chromosome 9p13.3.

Identifier: DOID:0112341
Synonyms: autosomal dominant spastic paraplegia 80; SPG80; UBAP1-related condition
Parent terms: is a autosomal dominant disease; is a hereditary spastic paraplegia
Evidence codes: IEA electronic annotation

Associated genes (1):
- CG10435 (uncharacterized protein): implicated via orthology, IEA based on UBAP1 (Hsa), Ubap1 (Mmu)
